# paucity

Organism: Homo sapiens
Source: Harmonizome dataset GeneRIF Biological Term Annotations
Set type: biological term
Association: gene-biological term associations from literature-supported statements describing functions of genes
Measurement: association by literature curation

Genes (18):
ATR CCL11 CCL5 CD34 CDKN2A FHIT FOXP3 HLA-B IL17A KCNQ1 KIR3DL1 MTOR NIT1 SFTPA1 SLC6A4 SUMF1 SYP TPSAB1
